Curated Gene Ontology annotations of one organism (part 1 of 4)
Evidence codes: EXP inferred from experiment; IC inferred by curator; IDA direct assay; IGC genomic context; IGI genetic interaction; IMP mutant phenotype; IPI physical interaction; ISA sequence alignment; ISS sequence or structural similarity; NAS non-traceable author statement; ND no data; TAS traceable author statement

ATP synthesis coupled electron transport (biological process, GO:0042773)
- qoxA (Quinol oxidase subunit 2): involved in, ISS

DNA-templated transcription initiation (biological process, GO:0006352)
- sigB (RNA polymerase sigma-B factor): involved in, IMP PMID:10960085

L-tryptophan catabolic process (biological process, GO:0006569)
- kynA (Tryptophan 2,3-dioxygenase): involved in, ISS
- kynB (Kynurenine formamidase): involved in, IGC PMID:14592712

adhesion of symbiont to host via host extracellular matrix (biological process, GO:0141018)
- eag (S-layer protein EA1): involved in, EXP PMID:27514510

asexual sporulation (biological process, GO:0030436)
- gerPA (Probable spore germination protein GerPA): involved in, TAS PMID:10715007
- gerPF (Probable spore germination protein GerPF): involved in, TAS PMID:10715007
- gerPB (Spore germination protein GerPB): involved in, TAS PMID:10715007
- gerPC (Spore germination protein GerPC): involved in, TAS PMID:10715007
- GBAA_1351 (histidine kinase): involved in, TAS PMID:12721629
- gerPD (Spore germination protein GerPD): involved in, TAS PMID:10715007
- gerPE (Spore germination protein GerPE): involved in, TAS PMID:10715007

Organism: Bacillus anthracis
